Set: AV411
Species: Homo sapiens
Database: Harmonizome dataset DrugBank Drug Targets
Link: http://www.drugbank.ca/drugs/DB05066
Set type: drug
Association: protein-drug associations by manual literature curation
Measurement: association by literature curation

Genes (7):
GDNF, IL10, IL1B, IL6, NTF3, NTF4, TNF
